Regulator (lncRNA or gene): LINC00707 (long intergenic non-protein coding RNA 707)
Species: Homo sapiens
Database: LncTarD

Positively regulated targets (3):
- CDK14 (cyclin dependent kinase 14): Hepatocellular carcinoma, ceRNA(miR-206), cell proliferation(+);cell migration(+);cell invasion(+); PMID 30488589
- CDC42 (cell division cycle 42): Lung adenocarcinoma, cell proliferation(+);cell invasion(+); PMID 29482190
- FMNL2 (formin like 2): Colorectal cancer, ceRNA(miR-206), cell proliferation(+);cell invasion(+); PMID 31115001

Negatively regulated targets (3):
- miR-223-5p: Pneumonia, sponge, cell injury(+); PMID 33604647
- miR-613: Malignant glioma, sponge, cell proliferation(+);cell invasion(+); PMID 33107401
- MIR206 (microRNA 206): Colorectal cancer, sponge, cell proliferation(+);cell invasion(+); PMID 31115001

Targets, other relation (1):
- ELAVL1 (ELAV like RNA binding protein 1): Gastric cancer, interact with protein, cell proliferation(+);cell metastasis(+); PMID 30502359
